Cystic adenomatoid malformation of lung
Homo sapiens, Enrichr library Rare Diseases GeneRIF ARCHS4 Predictions

Set type: genes associated with a disease
Resource: https://www.ncbi.nlm.nih.gov/gene/about-generif

Genes (200):
ACTN1, ACTN4, ADAM9, ADGRF4, AGRN, AHNAK2, AJUBA, ALS2CL, APLP2, APP, ARHGAP35, ARHGEF5, ATRN, BCAM, BCAR1, BCL9L, CANX, CAPN2, CCND1, CD151, CDC42BPB, CDH3, CELSR1, CEP170B, CHPF,
CKAP4, CLCA2, CLDN1, CNOT12, COL17A1, COL18A1, COL4A5, COL7A1, CPA4, CRIM1, CTNNA1, CTNND1, DAG1, DDR1, DLG5, DOCK1, DSC2, DSC3, DSG2, DSG3, DSP, EIF4G1, EPHA2, EPHB4, EPS8L2,
ESRP1, ESRP2, EXT1, EXT2, F11R, F3, FAT1, FBLIM1, FERMT1, FGFBP1, FKBP10, FLNB, FN1, FRAS1, FZD6, GANAB, GIPC1, GJB3, GJB5, GNG12, GPC1, GPR107, GPR87, HAS3, HDLBP,
HYOU1, IFFO2, IGSF3, IPO7, IRF6, IRS1, ITGA2, ITGA3, ITGA6, ITGB4, ITGB5, ITGB6, ITPR3, JAG1, JPT2, JUP, KIAA1671, KIRREL1, KLF5, KRT14, KRT17, KRT5, KRT6B, KRT75, LAD1,
LAMA3, LAMA5, LAMB1, LAMB2, LAMB3, LAMC1, LAMC2, LDLR, LIMA1, LRATD2, LRP5, LSR, MICALL1, MLEC, MMP10, MST1R, MYH9, MYO1B, MYO1C, MYOF, NCKAP1, NDST1, NECTIN1, NFE2L1, NHSL3,
NIBAN2, NOMO1, NOTCH3, NT5E, OSMR, PCDH1, PDIA4, PERP, PKM, PKP1, PKP3, PLCB3, PLEKHG5, PLOD2, PLXNA1, PLXNB1, PLXNB2, PNLIPRP3, PTGFRN, PTHLH, PTK7, PTPN14, PTPRF, PTPRK, PXDN,
RAD23B, RAI14, RARG, RHBDF1, RRBP1, RYK, SACK1G, SACK1H, SCNN1A, SDC1, SDC4, SEC61A1, SEMA3F, SEMA4B, SEPTIN10, SERINC2, SERPINB5, SERPINH1, SFN, SFRP1, SH3BP4, SHC1, SLC12A4, SLC38A2, SLC39A7,
SLC7A1, SMAD3, SNX33, SOX9, SPINT1, SULF2, TACSTD2, TEAD1, TEAD2, THSD4, TINAGL1, TJP1, TJP2, TM9SF3, TMEM63B, TNFRSF12A, TNFRSF21, TNS4, TPM4, TRIM29, VAV2, WWC1, WWC2, YAP1, YES1
